# ZP2

Organism: Homo sapiens
Source: Harmonizome dataset Pathway Commons Protein-Protein Interactions
Set type: interacting protein
Association: protein-protein associations from low-throughput or high-throughput protein-protein interaction data
Measurement: association by data aggregation

zona pellucida glycoprotein 2 (sperm receptor). The zona pellucida is an extracellular matrix that surrounds the oocyte and early embryo. It is composed of three glycoproteins with various functions during fertilization and preimplantation development. The glycosylated mature peptide is one of the structural components of the zona pellucida and functions in secondary binding and penetration of acrosome-reacted spermatozoa. Female mice lacking this gene do not form a stable zona matrix and are sterile. Alternative splicing results in multiple transcript variants. [provided by RefSeq, Feb 2014] (NCBI Entrez Gene Database, 7783)

Genes (4):
- ZPBP (zona pellucida binding protein)
- PLCG1 (phospholipase C gamma 1)
- ACR (acrosin)
- SRC (SRC proto-oncogene, non-receptor tyrosine kinase)

Link: http://www.ncbi.nlm.nih.gov/gene/7783
